Transcription factor: Zscan21 (zinc finger and SCAN domain containing 21)
Species: Mus musculus
Database: DoRothEA, low-confidence levels D and E
Confidence scale: A (highest, curated) to E (lowest, predicted from motifs or co-expression)

Confidence E, positive mode of regulation (69):
- Ccdc127 (coiled-coil domain containing 127)
- Zfp987 (zinc finger protein 987)
- Zfp984 (zinc finger protein 984)
- Zfp438 (zinc finger protein 438)
- Ddx23 (DEAD box helicase 23)
- Zfp992 (zinc finger protein 992)
- Bud13 (BUD13 homolog)
- Zfp944 (zinc finger protein 944)
- Zfp989 (zinc finger protein 989)
- Zbtb49 (zinc finger and BTB domain containing 49)
- Rbbp5 (retinoblastoma binding protein 5, histone lysine methyltransferase complex subunit)
- Zfp354a (zinc finger protein 354A)
- Zfp879 (zinc finger protein 879)
- Pank2 (pantothenate kinase 2)
- Lrrc51 (leucine rich repeat containing 51)
- Zfp993 (zinc finger protein 993)
- Dpf2 (double PHD fingers 2)
- Pomgnt2 (protein O-linked mannose beta 1,4-N-acetylglucosaminyltransferase 2)
- Zfp7 (zinc finger protein 7)
- 1700030K09Rik (RIKEN cDNA 1700030K09 gene)
- Wdr53 (WD repeat domain 53)
- Zfp979 (zinc finger protein 979)
- Zfp985 (zinc finger protein 985)
- Zfp945 (zinc finger protein 945)
- Zfp820 (zinc finger protein 820)
- Daxx (Fas death domain-associated protein)
- Zkscan5 (zinc finger with KRAB and SCAN domains 5)
- Zfp661 (zinc finger protein 661)
- Zscan25 (zinc finger and SCAN domain containing 25)
- Rex2 (reduced expression 2)
- Zfp534 (zinc finger protein 534)
- Zfp994 (zinc finger protein 994)
- Zfp995 (zinc finger protein 995)
- Zfp322a (zinc finger protein 322A)
- Ap4m1 (adaptor-related protein complex AP-4, mu 1)
- Mtnap1 (mitochondrial nucleoid associated protein 1)
- Zfp398 (zinc finger protein 398)
- Zfp980 (zinc finger protein 980)
- Zfp947 (zinc finger protein 947)
- Fam193a (family with sequence homology 193, member A)
- Zfp329 (zinc finger protein 329)
- Zfp978 (zinc finger protein 978)
- Zfp946 (zinc finger protein 946)
- Zfp986 (zinc finger protein 986)
- Nvl (nuclear VCP-like)
- Zfp760 (zinc finger protein 760)
- Zfp988 (zinc finger protein 988)
- Baz1b (bromodomain adjacent to zinc finger domain, 1B)
- Vps72 (vacuolar protein sorting 72)
- Zfp943 (zinc finger prtoein 943)
- Zfp990 (zinc finger protein 990)
- Strip1 (striatin interacting protein 1)
- Zfp942 (zinc finger protein 942)
- Zfp830 (zinc finger protein 830)
- Zc3h10 (zinc finger CCCH type containing 10)
- Kat5 (K(lysine) acetyltransferase 5)
- Fxr2 (FMR1 autosomal homolog 2)
- Zfp872 (zinc finger protein 872)
- Zfp317 (zinc finger protein 317)
- Zfp981 (zinc finger protein 981)
- Zfp991 (zinc finger protein 991)
- Csrnp2 (cysteine-serine-rich nuclear protein 2)
- Poldip3 (polymerase (DNA-directed), delta interacting protein 3)
- Rnf185 (ring finger protein 185)
- Brd3 (bromodomain containing 3)
- Dcp1b (decapping mRNA 1B)
- Ptpn18 (protein tyrosine phosphatase, non-receptor type 18)
- Chmp7 (charged multivesicular body protein 7)
- Taf6 (TATA-box binding protein associated factor 6)
